PD227800
Homo sapiens, Probes & Drugs

Targets (6):
- MAPT (microtubule associated protein tau): biochemical pActivity 4.8
- AMPC: biochemical pActivity 4.35
- KDM4E (lysine demethylase 4E): biochemical pActivity 4.4
- KCNH2 (potassium voltage-gated channel subfamily H member 2): biochemical pActivity 6.09
- LMNA (lamin A/C): biochemical pActivity 4.45
- RORC (RAR related orphan receptor C): biochemical pActivity 5.18
